Organism: Homo sapiens
Source: ChEA3 tissue library, fibroblast
Content: genes co-expressed with the factor in samples of this tissue

Co-expressed genes (300):
PABIR3, HAVCR2, LCTL, GCNA, ZNF660, YPEL1, INKA2, H2AZP3, CHST9, AIPL1, KCNJ11, GAL3ST1, RP11-6J24.3, RP11-488C13.1, CTXND1, RP11-483G21.3, RP11-753C18.8, SHE, CH507-9B2.9, RABL2B, GRAMD4P3, KRTAP9-6, SPATA31A7, DDX51, HDAC6,
HCAR1, CHCHD5, GNL2, PRSS27, AC009967.3, RTP1, ART3, LAT2, MRPL49P1, RP11-176H8.3, RPL26P37, HSFY2, KARS1P3, CBX4, KDM2B, MSH5, FRMPD1, AC016582.2, ELOCP33, CCDC62, MTF1, ZNF431, AACS, BCL2L14, RP13-104F24.3,
RP11-77H9.1, TRIM63, NCKAP5, KCTD18, GPRASP3, SLC13A1, PDILT, ZNF347, IMP4, RP11-451M19.2, AP000347.2, TMPRSS3, ZNF554, TSEN54, GINS4, LRRC25, RP11-162A23.5, TNFRSF13B, MPV17L, ASB11, OSGEP, RPL21P106, CREG2, ZNF962P, VPS33B,
KHDC1, MYO18A, ZNF148, HTR7P1, C2orf15, TREML2, KLHL35, WFDC8, AC016712.1, DIPK2B, CACNB3, RPAIN, PTPN3, SLC35A3, CA1, MS4A7, ZNF724, ACBD7, FRG2, SIRPB2, CTD-2542C24.2, SAC3D1, IAPP, EBPL, SLC35G5,
RP11-566K19.12, STX7, PACSIN3, HAP1, RP11-270M14.1, NPAT, AC136616.1, ACAP1, NWD1, RPL24P2, HBG2, PANO1, FBXL8, NIPAL1, CYP1A2, DNAJC5G, NMUR1, RP11-796G6.1, BCLAF3, CCDC198, ZNF283, ZNF763, AUNIP, HMGB1P39, CD96,
ALDH2, DCDC1, RDH13, RP11-731J8.1, CYTH4, TMEM44, CLN3, RBM20, HSPD1P6, ODAPH, F2RL3, RPL21P126, AC110926.4, LRRC57, THNSL1, MUC21, RP11-209M4.1, ZNF8, AC092933.4, RPL29P25, LY6G5B, GP5, ZNF70, NOM1, GRIK1,
AGBL4, SVOP, AC025335.1, FKBP2, VKORC1L1, MPIG6B, CASQ2, PAQR6, RPL15P2, ACP7, RNF125, CLDN16, ZCCHC9, POLR2J2, CASP9, KCNG4, SLC25A16, UGT1A1, STAP2, NOTO, CYP4F3, CCDC38, USP9YP3, LIX1, TMPRSS12,
CTC-559E9.6, TERF1P5, IMMP1L, MKRN2OS, RP11-382D8.5, CDK19, CMBL, BCL2L11, PKD1L2, HCN1, UGT2B11, PAAF1, TTLL2, ZNF674, CATSPERG, SLAMF6, NT5DC3, EXOC3L2, RPS23P6, OAZ2, LRRN2, TBC1D30, AC005154.7, E2F3P2, ARID3B,
PSMD10P2, VSIG1, MAEL, KLHL25, P3H4, VRK3, VENTXP4, AP1S3, PLIN5, NAIF1, PCDH12, PSTPIP2, HOGA1, ZNF101, ZNF157, SLC30A8, PLA2G2D, LRRC37A17P, ALG9, NCOR1, CDC20B, ZNF599, G6PC2, APOBEC3A, ARHGAP33,
BRI3BP, RP11-586D19.1, ZNF793, RAB42, KLHL6, SLC6A16, ACADL, RP1L1, PRND, BOLL, ZC3H12D, LACTB, CR1, GTF3C4, ANXA13, PRORSD1P, DDB2, FTLP3, MLIP, CLCN3P1, MANSC1, DISP2, YWHAQP5, AK7, SPATA31C1,
CDH17, USP13, C2orf81, SPRYD4, FBXW12, AC005752.10, RP11-454F8.2, GP1BB, PDZD7, ZNF396, CEP126, RPL32P3, RPL21P122, MORN1, ORAI2, SPATA6L, YAF2, LHFPL5, AC022210.2, FCN1, CYB5R5, CIBAR1P2, ADGRF1, PIP5K1B, FBXW10,
MOCOS, CRLF2, GNLY, SPOP, INAVA, UBXN11, HYAL4, RP11-124D2.7, RP11-492M23.2, PLEKHM1P1, STMND1, NFAM1, SYNE4, WDPCP, DNASE1L3, RASSF6, ZBTB8B, PRELID3A, PNPT1, DDX43, LNX2, DENND5B, PRRG4, CYP4B1, RP11-531F16.3

Transcription factor: ZNF611 (zinc finger protein 611)
